Organism: Aspergillus nidulans FGSC A4
Source: Gene Ontology annotations
Aspect: biological process
Evidence codes: IEA electronic annotation

Genes annotated directly (2):
- ANIA_07402 (protein glaB): involved in, IEA
- ANIA_11143 (uncharacterized protein): involved in, IEA

Further genes annotated to more specific terms (151):
eglD, rglB, ANIA_03326, plyF, atg12, aglC, ANIA_07401, plyE, ANIA_03730, btgC, afcA, bglF, ANIA_10060, ags2, ANIA_07511, ANIA_03950, plyD, axhA-2, aglD, cbhB, bglJ, pelB, pgaD, AN8327, celB,
ANIA_05818, ANIA_07966, agdC, bglM, ANIA_06571, pelA, xlnB, exgO, exg1, bglI, ANIA_03013, ANIA_03402, ANIA_03991, pgaX-1, abfA, AN2528, ANIA_04082, ANIA_06857, gel2, ANIA_08010, ANIA_03336, ANIA_09166, faeC, cbhA, manD,
ANIA_04825, plyH, rhgA, bglH, xlnR, ANIA_03369, ANIA_08444, ANIA_02599, mndB, ANIA_10277, ANIA_03729, ANIA_03883, bxlB, aguA, ANIA_02017, abnD, bglB, atg18, ANIA_08068, exgD, ANIA_08480, bglO, ags1, ANIA_02016, bglG,
btgE, ANIA_05808, xlnC, ANIA_10274, bglN, ANIA_03774, axeA, atg3, manC, plyB, manB, eglA, eglB, galA, pelF, be1, ANIA_05061, pmeA, xghA, agdD, pelC, gel1, ANIA_11152, ANIA_02356, plyA,
xgeA, pgaB, cbhC, hsv2, ANIA_07871, manF, ANIA_00245, ugp1, ANIA_01332, bglK, abfC, ANIA_08953, pgxB, ANIA_03925, pelD, ANIA_03112, abnB, ANIA_10779, abnA, pgaX-2, bglL, plyG, abfB, ANIA_08947, bglC,
ANIA_02217, rglA, ANIA_11626, xlnD, abnC, ANIA_08846, ANIA_05463, ANIA_04860, manA, ANIA_10420, atg2, bglD, xlnA, bglA, manE, ANIA_10375, ANIA_02709, xgcA, ANIA_10124, ANIA_01273, exgB, bglE, glpV, ANIA_11078, cwh41,
ANIA_03388

GO term: polysaccharide metabolic process
The chemical reactions and pathways involving a polysaccharide, a polymer of many (typically more than 10) monosaccharide residues linked glycosidically.
Identifier: GO:0005976
Synonyms: polysaccharide metabolism
Parent terms: is a carbohydrate metabolic process; is a macromolecule metabolic process
Child terms with annotated genes: polysaccharide biosynthetic process (22); polysaccharide catabolic process (115); substituted mannan metabolic process (3); cell wall polysaccharide metabolic process (27); arabinan metabolic process (9); glucan metabolic process (80); pectin metabolic process (38); xylan metabolic process (11)
